Organism: Schizosaccharomyces pombe
Source: PomBase single-locus phenotype annotations

Genes whose perturbation gives this phenotype (1):
- cdc45 (DNA replication pre-initiation complex subunit Cdc45): sna41-928 (unknown, Not assayed or wild type, Flow cytometry data) PMID:16849602; sna41-928 (unknown, Not assayed or wild type, microscopy) PMID:16849602

Phenotype: normal cell cycle progression following cellular response to hydroxyurea
A cellular process phenotype in which cell cycle progression is normal (i.e. indistinguishable from wild type) after exposure to hydroxyurea.
Identifier: FYPO:0005160
Synonyms: normal cell cycle progression following cellular response to HU; normal cell cycle progression following HU exposure
Parent terms: is a normal cellular process during vegetative growth
